Organism: Homo sapiens
Source: ChEA3 tissue library, innate immunity
Content: genes co-expressed with the factor in samples of this tissue

Co-expressed genes (300):
CKMT2, OR2Y1, BX072566.1, RPL7AP60, ATP5MC1P5, RPL23AP30, IL5, RP11-481E4.1, IQCF5, AC087392.1, AC019185.3, RPL31P9, DUX4L33, COX6CP6, RP11-388E23.3, KRTAP13-6P, DDI1, REXO1L2P, RP11-87N24.1, RPS3AP32, RP11-347C12.8, RP11-609L3.2, RPL30P15, KYAT1, CTB-167G5.3,
RP11-132A1.6, CTC-224D3.1, SNRPEP3, CENPUP2, BNIP3P5, ABCC8, RP11-109N23.5, RP11-1348G14.7, PSG4, RP11-46I8.1, FBXW9, ERICH6B, RP11-213G2.5, RPL10AP1, PHKA1P1, RBPMSLP, RPS3AP54, AC009517.2, RP11-767L7.1, RP11-700F16.2, SLC25A5P7, COL6A4P1, RP11-553E24.1, IFIT6P, PARS2,
VDAC2P3, CLEC20A, RPL7P34, RPL23AP18, ABC14-864958H18.2, RP11-178C3.6, HINT1P1, MTND2P23, CCNB3, RPL21P66, CPN1, ALLC, ZNF781, AC073476.1, RP11-10G12.2, LHCGR, KRT8P24, RPL7P60, POLR3DP1, NPM1P4, UBE2D3P1, RP11-62J1.3, RPLP1P11, RP1-130H16.18, RPS24P13,
RP11-412B14.2, TBX19, RP11-555H23.1, HNRNPA1P51, BTF3P9, RPL35P9, RPS7P12, AC004985.12, PAICSP1, CHTF8P1, TAT, RP11-77G22.2, ETV2, MYL6P3, EEF1GP8, GNMT, RP1-7G5.5, AP001052.1, H1-7, GABRR1, AC007016.3, RPL7P42, AC004158.1, RP5-875O13.6, GPR21,
RPL23AP55, PTGDR2, GABRB1, YES1P1, RNF113B, RP11-810O3.2, RP11-378G13.2, NME6, DIS3L2, CSGALNACT1, RPL5P4, AP5S1, LINC03124, MESP2, FAM197Y7, RP11-63K6.1, CTD-2651B20.4, SMURF2P1, RP13-39P12.2, PSG6, RP11-191A15.1, ZKSCAN4, GFOD2, HNRNPA1P44, ZNF764,
RTN4RL1, NRDE2, TPM3P4, AC000095.12, RP1-308E4.1, FBXO42, ZBTB39, LRRC57, ZNF85, RP11-112N19.2, AC005086.1, KRABD2, AC005534.6, ASB14, HSPA8P15, RPL27AP, TCAF1P1, DUTP6, RP11-597G23.1, HSPD1P6, ZNF630, TAF1A, HINFP, AC027612.3, RP11-430L17.1,
RP11-228M15.1, RPS6P25, TMEM239, TBX1, TMEM14EP, SPDYE8, MTCO1P18, ADCK1, DGKA, RP11-568J23.1, RP11-690G19.4, HMGB1P10, HNRNPA1P9, AKR1B10, RPS6P20, RSPO1, AKR1E2, CELA2A, AC005517.3, ZNF439, GPR146, TANGO6, RPL29P25, RP11-310N16.1, ZNF527,
SNRPGP18, ZNF208, RTBDN, RD3, SLC23A1, PABPC1P1, BFAR, RPL23AP46, HRC, NDST4, RPL21P122, BOLL, PRR3, MRM1, DUX4L31, GSTA9P, RP11-466F5.6, FLJ42102, SLC5A9, TYW2, PPP1R3G, SIMC1, FGD5P1, RP11-823P9.3, RP11-57C19.2,
ARPC3P5, KLF17, ZNF785, TEDDM1, POU2F3, ANAPC5, ZNF212, HNF4G, AMY1A, CTA-276O3.4, PYCR3, RPS10P28, PARP3, GOLPH3L, RP11-333E13.2, PRR19, ANAPC1P1, ELP3, CTD-2651B20.5, PRPF4, FAM180A, FUT6, ZNF492, EIF4A1P11, RP11-472I20.5,
ZNF174, POLR2J2, SLC22A25, FADS6, AC090945.1, PTCHD1, RPL5P6, RP1-96H9.5, SUPT7L, MOCS3, ZNF568, LRRC37A7P, AMY1B, ARL4D, SUSD3, TERB1, RP11-327P2.7, C8orf44-SGK3, CFL1P4, CRIP3, AL356585.1, AL356585.2, RPL21P18, AGBL4, PCDHGB8P,
ZNF969P, WTAPP1, MPPE1, RPL23AP25, RP11-1016B18.1, NIPSNAP3B, NLRP8, NFS1, PPP1R13L, SERINC4, RP11-475E11.9, RP11-104G3.7, FAM153B, PHB1P11, RPL17P50, TMEM80, CTC-287O8.1, C1orf167, UQCC1, TRIAP1, DPAGT1, MS4A10, BCL2L15, OR6K1P, FTOP1,
RP11-551L14.4, CTD-2583A14.10, RP11-531F16.3, DSG3, ACTG1P24, MLANA, CCDC127, CTD-2026D20.3, RHBG, HMBOX1, POLR1G, PDXDC2P, GDNF, TMEM213, ZNF366, YWHAQP6, FRG2, RPL3P3, TCERG1L, CYP4F8, CCDC27, PCCA, CRX, RP11-77H9.1, AL354828.1

Transcription factor: ZNF2 (zinc finger protein 2)
